Phenotype: decreased cellular hemoglobin content
Species: Mus musculus
Database: Mouse Genome Informatics, Mammalian Phenotype annotations of single-gene genotypes
Description: decrease in the mean of the red blood cell hemoglobin concentration (RBC CH) histogram, which represents the distribution of red blood cells by the amount of hemoglobin present in each individual cell independent of cell volume
Identifier: MP:0008956
Synonyms: decreased cellular haemoglobin content; decreased CH; decreased corpuscular haemoglobin content; decreased corpuscular hemoglobin content; reduced CH; reduced corpuscular haemoglobin content
Parent terms: is a abnormal cellular hemoglobin content

Genes whose perturbation gives this phenotype (8):
- Ank1 (ankyrin 1, erythroid): Ank1<M1Wlst>/Ank1<+> PMID:21193012
- Epb41 (erythrocyte membrane protein band 4.1): Epb41<tm1Cnby>/Epb41<tm1Cnby> PMID:9927493
- Jak1 (Janus kinase 1): Jak1<M1Mhda>/Jak1<+> PMID:23791841
- Slc11a2 (solute carrier family 11 (proton-coupled divalent metal ion transporters), member 2): Slc11a2<mk>/Slc11a2<mk> PMID:5427253
- Slc25a37 (solute carrier family 25, member 37): Slc25a37<tm1.2Kapl>/Slc25a37<tm1.2Kapl> PMID:21310927
- Spta1 (spectrin alpha, erythrocytic 1): Spta1<sph>/Spta1<sph> PMID:9373273
- Sptb (spectrin beta, erythrocytic): Sptb<ja>/Sptb<ja> PMID:9373273
- Tmem14c (transmembrane protein 14C): Tmem14c<Gt(E295C12)Wrst>/Tmem14c<Gt(E295C12)Wrst> PMID:25157825
